# centrosomal

Organism: Homo sapiens
Source: Harmonizome dataset GeneRIF Biological Term Annotations
Set type: biological term
Association: gene-biological term associations from literature-supported statements describing functions of genes
Measurement: association by literature curation

Genes (99):
- CEP350 (centrosomal protein 350)
- PLK1 (polo like kinase 1)
- TUBG1 (tubulin gamma 1)
- ZW10 (zw10 kinetochore protein)
- TRIOBP (TRIO and F-actin binding protein)
- LATS2 (large tumor suppressor kinase 2)
- S1PR5 (sphingosine-1-phosphate receptor 5)
- CNTLN (centlein)
- LDLRAP1 (low density lipoprotein receptor adaptor protein 1)
- KLHDC8B (kelch domain containing 8B)
- CDC25B (cell division cycle 25B)
- CEP290 (centrosomal protein 290)
- CDH13 (cadherin 13)
- PRKAR2A (protein kinase cAMP-dependent type II regulatory subunit alpha)
- BRCA1 (BRCA1 DNA repair associated)
- MKKS (MKKS centrosomal shuttling protein)
- CEP295 (centrosomal protein 295)
- GSK3B (glycogen synthase kinase 3 beta)
- BCR (BCR activator of RhoGEF and GTPase)
- C10orf90 (chromosome 10 open reading frame 90)
- PARD6G (par-6 family cell polarity regulator gamma)
- CEP70 (centrosomal protein 70)
- TBCD (tubulin folding cofactor D)
- NEK7 (NIMA related kinase 7)
- KIF2C (kinesin family member 2C)
- AURKA (aurora kinase A)
- ACTA1 (actin alpha 1, skeletal muscle)
- SCLT1 (sodium channel and clathrin linker 1)
- NIN (ninein)
- MCM5 (minichromosome maintenance complex component 5)
- CHD4 (chromodomain helicase DNA binding protein 4)
- CEP43 (centrosomal protein 43)
- ALMS1 (ALMS1 centrosome and basal body associated protein)
- CKAP5 (cytoskeleton associated protein 5)
- PIBF1 (progesterone immunomodulatory binding factor 1)
- CCHCR1 (coiled-coil alpha-helical rod protein 1)
- TBC1D32 (TBC1 domain family member 32)
- KIF15 (kinesin family member 15)
- JAK2 (Janus kinase 2)
- NEK2 (NIMA related kinase 2)
- CDK1 (cyclin dependent kinase 1)
- BICD1 (BICD cargo adaptor 1)
- SPATC1 (spermatogenesis and centriole associated 1)
- CEP152 (centrosomal protein 152)
- EVI5 (ecotropic viral integration site 5)
- NDEL1 (nudE neurodevelopment protein 1 like 1)
- MCPH1 (microcephalin 1)
- SLC6A3 (solute carrier family 6 member 3)
- WDR62 (WD repeat domain 62)
- KIF13A (kinesin family member 13A)
- CEP20 (centrosomal protein 20)
- FBXO31 (F-box protein 31)
- TUBA1B (tubulin alpha 1b)
- CHD3 (chromodomain helicase DNA binding protein 3)
- ZFYVE26 (zinc finger FYVE-type containing 26)
- CPAP (centrosome assembly and centriole elongation protein)
- TOPBP1 (DNA topoisomerase II binding protein 1)
- CSNK1D (casein kinase 1 delta)
- DCTN2 (dynactin subunit 2)
- NTRK1 (neurotrophic receptor tyrosine kinase 1)
- FEZ1 (fasciculation and elongation protein zeta 1)
- KIAA0586 (KIAA0586)
- PCNT (pericentrin)
- PLK2 (polo like kinase 2)
- SPAST (spastin)
- TACC2 (transforming acidic coiled-coil containing protein 2)
- HMMR (hyaluronan mediated motility receptor)
- DISC1 (DISC1 scaffold protein)
- AATF (apoptosis antagonizing transcription factor)
- GMNN (geminin DNA replication inhibitor)
- CHEK2 (checkpoint kinase 2)
- NUMB (NUMB endocytic adaptor protein)
- CEP41 (centrosomal protein 41)
- HTT (huntingtin)
- NEIL1 (nei like DNA glycosylase 1)
- CCNA2 (cyclin A2)
- PPP2R2B (protein phosphatase 2 regulatory subunit Bbeta)
- PCM1 (pericentriolar material 1)
- WNT3A (Wnt family member 3A)
- LIMK1 (LIM domain kinase 1)
- AXIN2 (axin 2)
- IFT88 (intraflagellar transport 88)
- OFD1 (OFD1 centriole and centriolar satellite protein)
- RUNX3 (RUNX family transcription factor 3)
- ILK (integrin linked kinase)
- RRM1 (ribonucleotide reductase catalytic subunit M1)
- ODF2 (outer dense fiber of sperm tails 2)
- CDC6 (cell division cycle 6)
- PLK3 (polo like kinase 3)
- CCNE1 (cyclin E1)
- CCNG2 (cyclin G2)
- ALS2 (alsin Rho guanine nucleotide exchange factor ALS2)
- UBE3A (ubiquitin protein ligase E3A)
- MMP14 (matrix metallopeptidase 14)
- CDK5RAP2 (CDK5 regulatory subunit associated protein 2)
- CHEK1 (checkpoint kinase 1)
- CEP63 (centrosomal protein 63)
- ABL1 (ABL proto-oncogene 1, non-receptor tyrosine kinase)
- CETN2 (centrin 2)
